GOMF_DICARBOXYLIC_ACID_TRANSMEMBRANE_TRANSPORTER_ACTIVITY
Homo sapiens, MSigDB 2026.2.Hs, GO molecular function

dicarboxylic acid transmembrane transporter activity

Exact source: GO:0005310

Members (60):
- SLC19A2 (solute carrier family 19 member 2)
- SLC26A6 (solute carrier family 26 member 6)
- GRIN1 (glutamate ionotropic receptor NMDA type subunit 1)
- SLC19A1 (solute carrier family 19 member 1)
- SLC25A10 (solute carrier family 25 member 10)
- GRIK2 (glutamate ionotropic receptor kainate type subunit 2)
- SLC1A2 (solute carrier family 1 member 2)
- GRIN2C (glutamate ionotropic receptor NMDA type subunit 2C)
- SLC25A11 (solute carrier family 25 member 11)
- SLC25A1 (solute carrier family 25 member 1)
- GRID2 (glutamate ionotropic receptor delta type subunit 2)
- SLC1A7 (solute carrier family 1 member 7)
- SLC26A4 (solute carrier family 26 member 4)
- SLC13A3 (solute carrier family 13 member 3)
- UCP2 (uncoupling protein 2)
- SLC38A6 (solute carrier family 38 member 6)
- SLC25A18 (solute carrier family 25 member 18)
- SLC46A1 (solute carrier family 46 member 1)
- SLC16A1 (solute carrier family 16 member 1)
- SLC26A5 (solute carrier family 26 member 5)
- GRIK4 (glutamate ionotropic receptor kainate type subunit 4)
- SLC1A5 (solute carrier family 1 member 5)
- SLC26A1 (solute carrier family 26 member 1)
- SLC25A32 (solute carrier family 25 member 32)
- SLC13A5 (solute carrier family 13 member 5)
- SLC13A2 (solute carrier family 13 member 2)
- SLC1A6 (solute carrier family 1 member 6)
- SLC25A13 (solute carrier family 25 member 13)
- ABCC2 (ATP binding cassette subfamily C member 2)
- SLC25A21 (solute carrier family 25 member 21)
- GRIK3 (glutamate ionotropic receptor kainate type subunit 3)
- GRIK1 (glutamate ionotropic receptor kainate type subunit 1)
- SLC26A3 (solute carrier family 26 member 3)
- SLC1A3 (solute carrier family 1 member 3)
- GRIA3 (glutamate ionotropic receptor AMPA type subunit 3)
- GRIN2A (glutamate ionotropic receptor NMDA type subunit 2A)
- SLC1A1 (solute carrier family 1 member 1)
- SLC17A8 (solute carrier family 17 member 8)
- SLC26A2 (solute carrier family 26 member 2)
- SLC17A6 (solute carrier family 17 member 6)
- GRIN3B (glutamate ionotropic receptor NMDA type subunit 3B)
- SLC17A7 (solute carrier family 17 member 7)
- GRID1 (glutamate ionotropic receptor delta type subunit 1)
- SLC26A8 (solute carrier family 26 member 8)
- GRIA2 (glutamate ionotropic receptor AMPA type subunit 2)
- SLC22A7 (solute carrier family 22 member 7)
- GRIN3A (glutamate ionotropic receptor NMDA type subunit 3A)
- SLC26A10P (solute carrier family 26 member 10, pseudogene)
- SLC26A7 (solute carrier family 26 member 7)
- GRIN2B (glutamate ionotropic receptor NMDA type subunit 2B)
- SLC25A12 (solute carrier family 25 member 12)
- GRIA1 (glutamate ionotropic receptor AMPA type subunit 1)
- SLC25A22 (solute carrier family 25 member 22)
- GRIK5 (glutamate ionotropic receptor kainate type subunit 5)
- SLC26A9 (solute carrier family 26 member 9)
- SLC7A11 (solute carrier family 7 member 11)
- GRIA4 (glutamate ionotropic receptor AMPA type subunit 4)
- GRIN2D (glutamate ionotropic receptor NMDA type subunit 2D)
- SLC1A4 (solute carrier family 1 member 4)
- SLC22A6 (solute carrier family 22 member 6)
